Organism: Homo sapiens
Source: Enrichr library Pfam InterPro Domains
Set type: genes whose proteins contain a domain or belong to a family
Resource: ftp://ftp.ebi.ac.uk/pub/databases/interpro/

Genes (40):
- ARAP3 (ArfGAP with RhoGAP domain, ankyrin repeat and PH domain 3)
- ASZ1 (ankyrin repeat, SAM and basic leucine zipper domain containing 1)
- CNKSR1 (connector enhancer of kinase suppressor of Ras 1)
- DGKD (diacylglycerol kinase delta)
- DGKH (diacylglycerol kinase eta)
- DLC1 (DLC1 Rho GTPase activating protein)
- EPHA3 (EPH receptor A3)
- EPHA4 (EPH receptor A4)
- EPHB6 (EPH receptor B6)
- IPR011510
- LCP2 (lymphocyte cytosolic protein 2)
- LRSAM1 (leucine rich repeat and sterile alpha motif containing 1)
- MAP3K20 (mitogen-activated protein kinase kinase kinase 20)
- PPFIA1 (PPFI scaffold protein A1)
- PPFIA2 (PPFI scaffold protein A2)
- PPFIA3 (PPFI scaffold protein A3)
- PPFIA4 (PPFI scaffold protein A4)
- PPFIBP1 (PPFIB scaffold protein 1)
- PPFIBP2 (PPFIB scaffold protein 2)
- PPP1R9A (protein phosphatase 1 regulatory subunit 9A)
- RP1-21O18.1
- SAMD10 (sterile alpha motif domain containing 10)
- SAMD11 (sterile alpha motif domain containing 11)
- SAMD12 (sterile alpha motif domain containing 12)
- SAMD15 (sterile alpha motif domain containing 15)
- SAMHD1 (SAM and HD domain containing deoxynucleoside triphosphate triphosphohydrolase 1)
- SAMSN1 (SAM domain, SH3 domain and nuclear localization signals 1)
- SARM1 (sterile alpha and TIR motif containing 1)
- SASH1 (SAM and SH3 domain containing 1)
- SASH3 (SAM and SH3 domain containing 3)
- SFMBT1 (Scm like with four mbt domains 1)
- SFMBT2 (Scm like with four mbt domains 2)
- STARD13 (StAR related lipid transfer domain containing 13)
- STIM1 (stromal interaction molecule 1)
- STIM2 (stromal interaction molecule 2)
- TNKS (tankyrase)
- TNKS2 (tankyrase 2)
- TP63 (tumor protein p63)
- TP73 (tumor protein p73)
- WDSUB1 (WD repeat, sterile alpha motif and U-box domain containing 1)

Set: SAM 2
